Organism: Homo sapiens
Source: Gene Ontology annotations
Aspect: biological process
Evidence codes: IDA direct assay; IEA electronic annotation; ISS sequence or structural similarity

Genes annotated directly (4):
- CAPN3 (calpain 3): involved in, IEA
- GATA6 (GATA binding protein 6): acts upstream of or within negative effect, IDA PMID:9593712
- SLC39A5 (solute carrier family 39 member 5): involved in, ISS
- ZNF503 (zinc finger protein 503): involved in, IDA (occurs in neural cell) PMID:20735826

GO term: G1 to G0 transition involved in cell differentiation
A cell cycle arrest process that results in arrest during G1 phase, whereupon the cell enters G0 phase, in the context of cell differentiation.
Identifier: GO:0070315
Synonyms: G1/G0 transition involved in cell differentiation
Parent terms: is a G1 to G0 transition; part of cell differentiation
